Organism: Homo sapiens
Source: DisGeNET, curated associations
Class: Congenital Abnormality

Associated genes (12):
- MTHFR (methylenetetrahydrofolate reductase): score 0.50; CTD; 1 papers
- PAX3 (paired box 3): score 0.48; CTD; 4 papers
- PDGFRA (platelet derived growth factor receptor alpha): score 0.35; CTD; 1 papers
- VANGL2 (VANGL planar cell polarity protein 2): score 0.33; CTD; 1 papers
- PCMT1 (protein-L-isoaspartate (D-aspartate) O-methyltransferase): score 0.32; CTD; 1 papers
- CFL1 (cofilin 1): score 0.31; CTD; 1 papers
- CHKA (choline kinase alpha): score 0.31; CTD; 1 papers
- PCYT1A (phosphate cytidylyltransferase 1A, choline): score 0.31; CTD; 1 papers
- PON1 (paraoxonase 1): score 0.31; CTD; 1 papers
- CCL2 (C-C motif chemokine ligand 2): score 0.31; CTD; 1 papers
- TXN2 (thioredoxin 2): score 0.31; CTD; 1 papers
- FGFR2 (fibroblast growth factor receptor 2): score 0.30; CTD; 1 papers

Disease: Spina Bifida
UMLS: C0080178
